Phenotype: urinary incontinence
Species: Mus musculus
Database: Mouse Genome Informatics, Mammalian Phenotype annotations of single-gene genotypes
Description: inability to control the urinary bladder excretory functions leading to involuntary urination
Identifier: MP:0003280
Parent terms: is a abnormal urination

Genes whose perturbation gives this phenotype (9):
- Chrna3 (cholinergic receptor, nicotinic, alpha polypeptide 3): Chrna3<tm1Bay>/Chrna3<tm1Bay> PMID:10318955
- Dst (dystonin): Dst<dt-32J>/Dst<dt-32J>
- Hpse2 (heparanase 2): Hpse2<Gt(OST411605)Lex>/Hpse2<Gt(OST411605)Lex> PMID:25510506
- Htr3a (5-hydroxytryptamine (serotonin) receptor 3A): Htr3a<tm1Ckn>/Htr3a<tm1Ckn> PMID:15201326
- Kcnma1 (potassium large conductance calcium-activated channel, subfamily M, alpha member 1): Kcnma1<tm1Rwa>/Kcnma1<tm1Rwa> PMID:15184377
- p23-ST1: p23-ST1/p23-ST1 PMID:19924295
- Pi4k2a (phosphatidylinositol 4-kinase type 2 alpha): Pi4k2a<Gt(AK0094)Wtsi>/Pi4k2a<Gt(AK0094)Wtsi> PMID:19581584
- Tac1 (tachykinin 1): Tac1<tm1Bbm>/Tac1<tm1Bbm> PMID:11684339
- Trpv4 (transient receptor potential cation channel, subfamily V, member 4): Trpv4<tm1Rck>/Trpv4<tm1Rck> PMID:17948126
